# spindle pole centrosome

Organism: Macaca mulatta
Source: Gene Ontology annotations
Aspect: cellular component
Evidence codes: IBA biological aspect of ancestor; IEA electronic annotation

A centrosome from which one pole of a mitotic or meiotic spindle is organized.

Genes annotated directly (6):
- TBCCD1 (TBCC domain containing 1): is active in, IBA | located in, IEA
- ABRAXAS2 (abraxas 2, BRISC complex subunit): colocalizes with, IEA
- LOC114669849: is active in, IBA
- DLGAP5 (DLG associated protein 5): located in, IEA | is active in, IBA
- SPOUT1 (SPOUT domain containing methyltransferase 1): is active in, IBA
- EMD (emerin): colocalizes with, IEA

Genes annotated directly: located in, IEA (6):
AURKA, MISP, NDE1, NPM1, NUMA1, UBXN2B

Identifier: GO:0031616
Parent terms: is a centrosome; part of spindle pole
